Organism: Homo sapiens
Source: Enrichr library Enrichr Users Contributed Lists 2020
Set type: gene lists contributed by users
Resource: https://maayanlab.cloud/Enrichr

Up-regulated or higher (38):
AKR1B1, AKR1C1, AKR1C2, AKR1C3, AKR1C4, ALDH1A3, ALDH3A1, ALDH3A2, ANXA1, ASNS, BTG1, CYP1A1, GCLM, GPX2, HMOX1, HSPA1A, HSPA1B, IGFBP3, KRT13, KRT19, LGALS3, LXN, LYPD3, MORF4L2, MUC20,
PHGDH, PRDX1, RAP1GAP, RPL36A, RPL36AL, SLC7A5, SQSTM1, THBS1, TNFRSF21, TSKU, TXN, UGT1A6, ZMIZ1

Gene set: Blebbishield Emergency Program in Cancer stem cells
